Organism: Homo sapiens
Source: ChEA3 tissue library, other lower GI
Content: genes co-expressed with the factor in samples of this tissue

Co-expressed genes (300):
ATRAID, MGMT, CCDC51, EMC6, TMEM256, POP7, TMSB4XP4, SPCS1, YIF1A, ATOX1, PTRH2, PYM1, DNAJC4, WDR25, ZCRB1, MRPL40, CUTA, RABGGTA, FMC1, THAP7, PAM16, RPP21, ISOC2, UXT, TMEM222,
KRT10, SMIM20, PNKD, NSDHL, PDRG1, NDUFC2-KCTD14, SNRPB2, DDX49, POP5, DGUOK, MRPL34, ATP5PF, RPP25L, NDUFAF3, TIMM8B, DPM3, PTRHD1, ERCC1, C8orf33, TMEM11, TOMM7, NDUFB6, SPAG7, ATP5MC1, LAMTOR2,
NMRAL1, HCFC1R1, EIF4EBP3, BSCL2, SUPT4H1, NXT1, B3GAT3, PFDN2, UQCC3, POLR1D, PDCL3, MRPL11, ATP6V1G1, TXN2, SRP14, RBMX2, TRAPPC1, STX10, ESS2, MRPL24, CTNNBL1, EMC4, NDUFA8, RTL8A, NTHL1,
TOMM5, DNAJC19, POLR2F, RNF7, POLR2G, MRPL2, DBI, WBP1, PIGP, COPS9, SNRPC, NDUFB11, ATP6V1F, RP11-231P20.6, SNRPD2, UBL7, NBDY, COMMD6, TOMM6, CYB5R2, SWI5, AIMP2, DMAC1, HIGD2A, DHPS,
DPM2, LAMTOR4, NHP2, RBM42, NPRL2, SNRPN, ANAPC11, ATP5MG, HAX1, DCTN3, PRDX4, C19orf53, MRPL17, STK16, NDUFS5, CZIB, MRPL27, ALG3, PRDX6, SNU13, PEMT, IDH3G, NOP10, KDELR1, IFI27L1,
LAMTOR1, ZNF593, CCDC59, SF3B5, RWDD1, SF3B6, RABAC1, NDUFB8, COA5, RNF167, WASHC3, METTL1, LDOC1, POP4, C11orf71, RPS13, ASCC1, NDUFS3, NME1, PRRT3, SNRPD3, MRPL54, NME3, CIAO2B, MRPL48,
LSM2, COX7C, RNASEK, SNRPG, ATP5PO, UQCRH, MRPS18B, MRPL22, HDDC2, RPL26L1, SCAND1, WDR83OS, LIN37, FSAF1, MRPL53, ATP5MF, GNG5, SNX17, C11orf98, RPS15A, NEDD8, MRPL43, MTX1, USE1, LENG1,
SH3BGRL3, NSMCE1, POLR2J, FLYWCH2, NSA2, ETV2, SPATA24, MRPL18, PSMB5, PSMB3, NDUFA12, BOLA3, COX14, MRPS21, COX8A, DAD1, BTF3, TMEM175, NAA38, C18ORF21, PYCR1, ZMAT5, DDAH2, NDUFB10, LSM10,
TMEM219, MYL6B, CHCHD5, LRPAP1, NUDT5, TPRA1, APRT, MRPS24, FKBP11, C12orf57, MRPS11, NDUFA6, BOLA2B, KRTCAP2, LSM7, NUTF2, MAP1S, YIPF3, SDR39U1, ATP5MC2, MRPL51, MYG1, NPM3, SNRPD1, NDUFA13,
CSNK2B, GTF2H5, ELOF1, NUDT2, COXFA4, COPS6, AC145212.1, ARF5, SELENOK, UBXN1, ACYP1, COMMD3-BMI1, DBP, MICOS13, TMEM205, TMEM179B, DGCR6L, GPANK1, ELOB, CCDC124, IFT20, ATP5MJ, TRAPPC4, MRPL55, PSMB1,
TXN, TCEAL1, HSD17B10, AP2S1, RAB24, TRAPPC6A, YBEY, NOB1, CHCHD1, APOBEC3C, DYRK1B, RPP38, BCKDK, TECR, ATP6V1E2, RPL34, CCDC12, BLVRB, COMMD1, TZMP1, NUDT1, PMS2P7, TMEM18, MRPL4, NT5C3B,
MRPL21, RBX1, C14orf119, VMA22, POLR2L, TAF11, COX6B1, COX6C, MRPL20, RPS23, NPC2, KRI1, RPA3, COX16, FIBP, TMEM258, RPLP2, ANAPC15, BABAM1, TEX264, ZNF408, TRMT112, BAD, FIS1, COPE

Transcription factor: ZNF689 (zinc finger protein 689)
